Organism: Homo sapiens
Source: Harmonizome dataset Pathway Commons Protein-Protein Interactions
Set type: interacting protein
Association: protein-protein associations from low-throughput or high-throughput protein-protein interaction data
Measurement: association by data aggregation

Genes (832):
PRRC2C, ACTN1, RSL1D1, MAP4, RPS3, NBPF8, PREPL, RPLP1, IPO13, CLCF1, VIM, HCFC1, HR, TUBB4B, SMARCB1, KRT76, RCN2, TPI1, PCBP1, AHCY, DDX41, CPSF6, CBS, KHSRP, FYCO1,
GTF3C1, WDFY3, IGF2BP3, MTA2, FASN, PSME3, HSP90AB1, ZCCHC8, RPL13A, RPL37A, PES1, ACTA2, TUBA4A, CAPZB, CNN3, SMARCC2, SLC25A6, THOC1, DLST, DDX39A, IARS1, RPS19, PDIA3, SIPA1L2, LRRC47,
SLC25A3, CCT7, HCFC2, DDX39B, PRKDC, PPP3CB, NEK1, C18orf32, MED14, ACACA, UNC80, KRT71, YTHDF2, KRT16, KARS1, GARS1, RPL28, RANBP2, SERPINB3, RBM4B, EEF1A2, WBP2, BAG4, RPL5, KRT5,
PRH2, RRP12, ATG4A, PKP3, H2BC21, NCOA7, HSD17B4, SLC25A5, RRBP1, RPL13, RPS18, ARG1, RCBTB1, SYNCRIP, PAIP2, TUBB, AAK1, EPB41L5, NUP205, MTHFD1, EEF1G, ATG3, MYBBP1A, ANAPC5, NONO,
GAPDH, HSPA5, RAB11FIP5, MRPS22, DSG4, CDSN, SF3B4, ENO2, EXOSC10, RNPS1, FMR1, GNL2, RFC1, AZGP1, TEX10, CGN, SEC24C, DNAJA1, RPL12, RPL18, ALDH3A2, CLTC, DDX17, PPA1, MED17,
CSTB, DNAAF4, RFC2, HSPA4L, RPS25, NCOA3, HNRNPU, MAP1A, RPL27, SNRPE, KRT6B, MRPS27, DDX1, RNMT, TOGARAM1, GSTP1, XRCC5, SSR4, SRSF7, NAP1L1, DHX30, DHX9, GART, RPS26, ZNF326,
DSG1, SLC25A13, ACTN3, CSNK2A1, TUBB2A, HP1BP3, COPG2, PKP1, IQGAP2, EBNA1BP2, PABPN1, DDX21, KRT85, DHX8, HSPD1, EEF1B2, P4HB, THOC3, WDR62, HNRNPD, SRP9, RPL30, COXFA4, NOM1, ANK2,
GIGYF1, KRT10, NIP7, RPL26L1, SRSF2, CTNNB1, PLOD1, YLPM1, RTCB, SERPINH1, PRMT1, GPC6, WDR5, PEF1, HNRNPF, RBM39, KRT27, PHGDH, SFPQ, GMPS, AKAP9, SRRM2, SRSF10, PCBD1, CHD4,
RPL34, NOP2, DAZAP1, RPL17, TRAP1, RPL35A, PDHB, LONP1, PRPF6, HLA-B, PWP1, GTF3C3, DOCK7, MED24, NXF1, RPL3L, MRPS21, RBM15B, TCOF1, IMPDH2, GABARAP, SNRPA, AGO2, SPRR1B, STK3,
LGALS3BP, UBA52, CHM, PRKCZ, PDCD6, HNRNPH2, HNRNPK, PURA, AAMP, WWOX, RPL11, DDX50, UBA5, HNRNPH1, KRT6C, RACK1, RPA3, DDX24, ILF3, SAMHD1, HSPA1B, RBM14, BUB3, TECR, GABARAPL2,
MYCBP2, RPL23, RBM3, HNRNPDL, NCBP1, WDR18, PIK3R4, KRT14, HTATSF1, YAE1, RPL21, FTSJ3, XRN2, KRT82, KHDRBS1, DHX36, MED13, KPNA2, SERBP1, SPTAN1, TGM3, ATP5F1B, YTHDC2, GTF2I, SSR1,
RASSF5, KRT3, CCT6A, CSNK2A2, SUZ12, GFAP, YBX3, SNRPG, DENND3, ATP6V1G2, NAT10, PAICS, RFC4, PHB1, THOC5, EIF6, PLRG1, RPL36AL, LIN7A, ALDH1B1, RBM22, HSPA8, DLAT, F8, ASB2,
PSPC1, MAP7D1, MYO1C, FUS, HSP90AA1, PFN1, S100A9, RPL3, ATG7, GTF3C5, POLR2E, FOXK1, RPL10, GUCY2F, CTPS1, LAMP2, RNF2, U2AF2, IRGQ, H1-10, PABPC4, CPT1A, LRRC59, MSH6, UBC,
PPIA, EDC4, MAP1LC3A, RBBP4, RAE1, ARPC2, RPL36, PRKRA, PROSER2, KATNAL2, PYGL, TARDBP, AIFM1, RPS14, PRPF31, GLA, HYOU1, RBM15, SEC23B, BICD1, MRPS2, KRT78, THOC7, NUDC, KRT9,
HSPA7, CLTCL1, RBM10, RPL10L, SNRPF, LLGL1, PTCD3, DLGAP4, IQSEC1, MED4, PRPF38B, FAU, GSPT1, CCT4, AGL, PABPC3, MRPS14, TNRC6B, GPI, TRIM55, SYNGAP1, ILF2, EIF5A, TIMM50, PRPF39,
GRWD1, ACTBL2, HAT1, KRI1, STRBP, PSMB1, CBR3, FBL, ACAT1, CCT8, CCAR1, PABPC1, KRT80, G3BP2, LSM2, KRT1, PCMT1, HNRNPA0, RUVBL1, KEAP1, GOLGA3, ATP1A1, SF3A1, MTAP, HADHA,
EEF2, FAM120A, HSP90B1, SLC7A6, NIPSNAP2, SIN3A, RFC5, PRPF19, RPS9, KRT77, LGMN, ATG16L1, CFL1, TBC1D15, MRPS5, DYNC1H1, MYL6, RPL4, TPR, HSPH1, APOBEC3B, ALB, RPL7L1, XRCC6, AGO1,
PRKCI, UBE2L3, EIF2AK2, RRP1, RPS8, FLNB, SRRT, MAT2A, SRSF9, HSPA1L, CDC5L, SEC23A, RPL8, PSMD1, RPS13, RRP9, HPRT1, DUT, HSPA9, TCP1, FIP1L1, PSMC4, AP2A1, GRSF1, RBM34,
TRIM41, H2AZ2, TIA1, SEC24A, RPL7A, PUF60, KRT24, MPP2, IGF2BP2, SNRPC, HNRNPA2B1, SSBP1, RPS2, EIF5A2, GPC4, TMC1, SRSF11, STBD1, NCOA5, HSPE1, MAP1S, RPS4X, HSP90AB2P, FLCN, DOK7,
MRPS11, VSIG8, HACD3, PTBP1, RPL19, CIZ1, RPS23, NEDD4, SPTBN1, SNRPD2, HNRNPH3, TSR1, CCDC106, H2BC13, MRPL44, PELP1, GRB2, HSP90AA2P, RAB3GAP2, TRIM24, DKC1, PSMB5, TSLIG3A, CLASP2, ATP1A2,
CSTA, HNRNPA3, SNRNP200, LARP1, SRSF1, BRD8, KRT33B, POFUT2, CKAP4, ZNF510, EEF1A1, NUP210, DPF2, NUP214, POLR1A, RPS4Y1, LUC7L2, TBC1D2B, CTTN, U2SURP, RPLP0, RPL23A, MIF, STIP1, CTSA,
RPL13AP3, SAFB, MTHFD1L, SRSF5, DARS1, IPO5, SMTN, PRDX1, TRA2A, MARS1, RPL14, ACAD11, SRPX, COPB2, LYAR, BCKDHA, SUMO2, ZNF638, SNRPB, RPL18A, PPP2R2B, RPL15, MRPS15, GAR1, RPS6,
MED27, MCCC2, ANKFY1, RPS15A, YBX1, FLNC, GOLGA4, CALR, IGF2BP1, KRT2, NFKB1, G3BP1, PABPC5, TRIM28, STRAP, EWSR1, SMARCA4, WDR77, MED1, RPL38, FLG2, STK4, EXOSC1, NIPSNAP1, SMN2,
SDHB, CWC27, GNB3, MRPS31, PFN2, PPP2CA, PRKAG1, SNRPD1, PRKAA1, CCT2, NEK9, MTPN, DDX20, IRS4, PKM, RBBP6, CCT3, HNRNPC, YWHAQ, NOP56, SNRNP70, DHX57, RPL22, PACS1, PRDX4,
FNIP1, PRDX2, H1-0, RPTN, TOP1, RPL10A, SEC24B, SET, BCAS2, NOC3L, DNAJC10, DDX27, PPP2R1A, TSR2, SEC61A1, RPL29, COA6, FOXK2, NRIP1, RPS27L, IQCB1, PHB2, HNRNPL, ACTR3, KCNH2,
DAP3, GSN, HSPA4, GTPBP4, CAD, SMARCC1, HSD17B10, KRT35, SAFB2, MED23, RCC2, DDB1, HNF4A, HNRNPR, RPL31, PABPC1L, KLHL12, NBR1, MMS19, MED16, MYO3B, RPA2, MRPL45, ATG4B, RPS11,
AGO3, RBMXL2, PPP1CC, RPS16, DDX3X, H4C6, ATG2A, MIDEAS, LANCL1, NUDT1, ELAVL1, TGM1, DOK1, RALY, THOC2, NAP1L4, LRRC15, DDX5, SDHA, TRIM21, SRSF3, RBMX, TUFM, PRKAR2A, ZC3HAV1L,
ESR1, HNRNPCL1, ZC3H15, CYP2C8, LRRC1, GMDS, TUBB1, MDH2, TUBA3C, YWHAZ, YWHAE, CLINT1, OAT, RPS24, SNRPD3, HNRNPM, PRDX3, ALYREF, MYO1B, TEFM, RPS7, KRT75, RO60, SF3B1, ESR2,
SNRNP27, MTREX, ATP5F1A, GMPPA, KYAT3, RPF2, TRIM45, CUL3, RPS20, RRS1, SLK, CANX, TAF15, COPB1, RPL6, EXOSC2, TUT4, HNRNPUL1, U2AF1, DGAT2L7P, EPRS1, RUVBL2, RBM12B, LAD1, NUCLEOLIN,
CHTOP, RPLP2, TTBK2, TIAL1, ZC3H4, RTRAF, EFTUD2, RBM47, RPA1, SF3B3, KRT6A, TXN, KBTBD6, RPL32, DHX15, MCM3, RBM25, BRIX1, BCL2L2-PABPN1, HSDL2, HNRNPA1, DNAJC7, HSPB1, RPL24, NSMAF,
ENO1, PDXK, HNRNPUL2, VDAC2, C8orf33, LTV1, CWC15, ACTB, GM2A, DYNC1LI1, RMDN3, PCNA, NUDT21, PRPH, GNL3, MAP1B, PEBP1, KRT13, SMC1A, CPSF1, PDCD6IP, CKB, CARM1, RBM43, SMARCA5,
CDC16, HNRNPAB, DNTTIP1, RPS17, SRSF4, PDIA6, GTF3C4, EIF4A1, RPL7, FTO, MATR3, UTRN, JUP, HEATR4, EXOSC3, MRPS9, RPS5, DLD, TMEM160, H1-2, MOV10, MYLK2, EXOSC4, DSP, FLG,
C1QBP, RPS10, NUP88, NME1, KRT31, TUBA1C, PLOD3, NKRF, LAS1L, CCT5, HSPA6, EXOSC9, AMPD1, RANBP6, SCN1A, AHSA1, NPM1, H2AC4, HADHB, ERH, SQSTM1, SSB, PBRM1, RASSF1, TFG,
PRDX6, BEND5, CNN1, NUDT16L1, SND1, MED12, RBM28

Set: THOC6
THO complex 6.  (NCBI Entrez Gene Database, 79228)
Link: http://www.ncbi.nlm.nih.gov/gene/79228
